Transcription factor: ZFP69B (ZFP69 zinc finger protein B)
Species: Homo sapiens
Database: ChEA3 tissue library, endocrine glands
Content: genes co-expressed with the factor in samples of this tissue

Co-expressed genes (299):
SYDE1, XPOT, TRPV4, RP11-835E18.4, EPRS1, RPL7AP28, SIRPB1, IPO7, RAI14, RCC2, RCOR2, POPDC3, CSE1L, SEPTIN10, G3BP1, ACSBG2, CATSPERE, RP4-559A3.7, RP11-206F17.2, KPNB1, MSNP1, TGM2, NCAPD2, PHKA1P1, TUBB,
PKM, GAL3ST2, POM121B, OPN1SW, PSMD2, CUL4B, PSMD3, KB-1183D5.16, PAICSP4, RP11-564D11.3, MPZL1, PBX2P1, PLA2G12AP1, AC007559.1, PPP1R14BP2, ABHD17AP4, RP11-112J1.3, NDC1, RSL24D1P1, FTOP1, AC112497.1, AC097533.1, MARVELD1, AGPS, CAD,
MYO1B, SLED1, MICAL2, BCL9L, MYPOP, FAM120A, MSTO2P, NKRF, MBTPS2, FAM177B, VSIG8, ZNF217, LRRC20, RP5-837I24.1, FLNA, TAF5L, TMX3, MANEA, METTL4, SF3A3, PLEC, MAPKAP1, ZNF41, HDGF, ELK3,
AIDA, ENO1, HSPA8, SNX7, TWF1, RP11-381E24.1, S1PR5, MC5R, PPP2R5D, CARM1, TFDP1, RUNX2, MSH2, LMNB1, LSM14B, TIPRL, PDGFC, ASPDH, TSSK4, ACTR2, PSMD5, SRPK1, LHFPL2, NBN, HMGA1,
TRAM2, SACK1D, LOXL2, TOR4A, SMAD3, DSTNP1, NEK6, NUP188, ZNF598, PTPN14, KIF20A, SH3KBP1, FTSJ3, ACTN1, AADACP1, DAG1, GALNT14, CCT6A, ERLIN1, MKI67, DUSP5P1, VARS1, ARMC1, PCSK9, RAD21,
TDRD7, TOX2, PTDSS1, C1orf74, EIF3B, POLR2B, POLR3G, GEMIN5, ACLY, SETD9, SNX18P7, FTSJ1, SRGAP2D, DDX21, DHX9, SUPT16H, CCT4, ADSS2, ZNF488, MCMBP, SAPCD2, AC013444.1, LMNB2, OBSCN-AS1, TMPO,
MGAT4B, ARL4C, LYPD6, TOP2A, XXBAC-B562F10.12, RP4-665N4.4, PRKDC, POGK, SACS, CHD1L, FIGNL1, TSLIG3A, ACTR5, CKAP4, ENOX2, ANLN, RP4-657E11.10, CCNG1, ZIC2, UBASH3B, TCF19, GNRHR2P1, CEP55, RRAS2, TRNP1,
RP5-903E17.2, KLHL2P1, MGAT5B, ZBED4, ODAD2, LLGL1, METTL13, JPT2, ABR, NELFB, G6PD, HSP90AB1, UCK2, NCAPD3, CT62, RAD54B, EGFR, IPO7P2, BNIP3P11, RP11-697E2.6, MAP4K4, DHFRP1, KRT81, SOCS6, EIF4G2,
CAPRIN1, CCNA2, NSMAF, BCO1, ARHGAP11A, ZFP91, SLC17A3, RACGAP1, GNB1, IRAK1, DCBLD2, C11orf16, CD44, B4GALNT1, GOLGA8UP, WDR87, SIRPD, SEMA4B, BNC1, WNT10B, TXLNA, ARGFX, CYP2J2, ARL2-SNX15, SKA3,
EFR3A, ALPK2, LAMB3, TAS2R2, SLC1A5, NSUN2, DESI2, NUCLEOLIN, GLIS1, RP13-1032I1.10, ELFN2, MTDH, DROSHA, DPYSL3, C12orf75, PLK2, NARS1, GPR39, SLC7A5, AK5, UBQLN4P1, AP2B1, XRCC5, MAP4, NPM1,
MYH16, WNT5B, RHBDL3, SLC35F3, GBX2, COPB2, CAMSAP1, MS4A14, PDCD5P1, LL0XNC01-240C2.1, DARS2, CEMIP2, DNAJC11, ASIC1, SERBP1, MAGEE1, PTGES3, CKAP5, RP11-49I11.2, TARS1, MARCHF4, TM4SF19-DYNLT2B, RP11-49I11.3, CTAGE7P, REXO4,
HNRNPR, NYX, TFAP2A, PANX1, WDR5, CTPS1, ZNF792, NOLC1, RP11-989E6.13, RARS1, HSP90AA1, SPOCD1, LPCAT1, SMC3, NCAPH, WNT7B, GPR45, ZBTB39, KIF2C, ITGB1P1, CANT1, GPR180, ALCAM, HGH1
